# terminal region determination (GO:0007362)

Organism: Drosophila melanogaster
Source: FlyEnrichr library GO Biological Process GeneRIF Predicted zscore
Set type: genes predicted for the term from their co-expression with genes already linked to it

Genes (128):
nwk, Atg1, Hr38, ewg, Appl, CG3632, Syt4, futsch, 5-HT2B, jeb, fred, wkd, Schip1, Rab3, shep, Syn, miple1, Lrp4, Sik2, dnc, eIF4EHP, rk, nSyb, dlg1, Synj,
Ace, Tusp, Dh44-R1, Amph, Cow, tow, hook, Ddc, unc-104, wrd, cmpy, Galphao, mGluR, Vha100-1, CASK, Ten-a, SPR, anchor, shi, CRMP, Plc21C, Oamb, Pka-C1, 5-HT1A, toy,
tau, Lis-1, Alk, Atpalpha, Dop1R1, Cds, Shal, rdgB, Actbeta, Pcf11, Pde6, rut, Rbp, CaMKII, Hcs, chn, Dap160, Sxl, Pur-alpha, bun, inaE, Octalpha2R, Hs3st-A, Nep1, Syt1,
Nep3, Klp64D, Graf, pan, Sema1a, stmA, sr, slgA, PIP4K, Ide, Mef2, CHES-1-like, bchs, Ae2, Klp68D, Lgr1, Galphaq, mei-P26, gzl, Mctp, RabX4, pre-mod(mdg4)-AD, lap, comt, Zyx,
Lrrk, wit, Snap25, Nlg2, ey, FMRFaR, Nrx-1, pHCl-1, cpx, sNPF, Rop, 14-3-3zeta, Cadps, Lar, Dop1R2, AGO1, Aplip1, Kap3, Gfrl, unc-13, fwe, Tob, chico, Rbfox1, Nf1,
brp, 2mit, alphaSnap
